keratosis follicularis
Rattus norvegicus, Alliance of Genome Resources disease annotations

An autosomal dominantly inherited skin disorder characterized by warty malodorous papules that coalesce into plaques. It is caused by mutations in the ATP2A2 gene encoding SERCA2 protein, one of the SARCOPLASMIC RETICULUM CALCIUM-TRANSPORTING ATPASES. The condition is similar, clinically and histologically, to BENIGN FAMILIAL PEMPHIGUS, another autosomal dominant skin disorder. Both diseases have defective calcium pumps (CALCIUM-TRANSPORTING ATPASES) and unstable desmosomal adhesion junctions (DESMOSOMES) between KERATINOCYTES.

Identifier: DOID:2734
Synonyms: acantholytic dyskeratotic epidermal nevi; Acantholytic Dyskeratotic Epidermal Nevus; DAR; Darier's Disease; Darier disease; Dariers Disease
Parent terms: is a keratosis; is a Genetic Skin Diseases
Child terms with annotated genes: keratosis follicularis spinulosa decalvans (3)
Evidence codes: IEA electronic annotation

Associated genes (2):
- Atp2a2 (ATPase sarcoplasmic/endoplasmic reticulum Ca2+ transporting 2): implicated via orthology, IEA based on ATP2A2 (Hsa), Atp2a2 (Mmu)
- Anxa1 (annexin A1): marker via orthology, IEA based on ANXA1 (Hsa)

Further genes annotated to more specific terms (3):
Gnpnat1, Mbtps2, Gnpnat1-ps1
